GeneRIF Biological Term Annotations
Organism: Homo sapiens
Source: Harmonizome
Statements describing functions of genes distilled from biomedical publications

## transcomplementing
Genes: HLA-DQA1, HLA-DQB1

## cdloop
Genes: MYBPC2, SERPINB2

## codeveloping
Genes: CSF3, TNF

## tcf11
Genes: HNF1B, MAFG, NFE2L1, NOS2, SMAD7, TGFB1

## alagille
Genes: ATP7B, HEY2, JAG1, NOTCH2

## dent
Genes: CLCN5, OCRL

## nr2e1
nuclear receptor subfamily 2, group E, member 1.  (NCBI Entrez Gene Database, 7101)
Genes: FOXG1, GSX2, MEIS2, MIR9-2, MIR9-3, NR2E1

## bulemia
Genes: AVP, BDNF, NPPA

## cystatins
Genes: CST2, CSTA, CSTB, FSD1L, IL6, KNG1

## cryptochidism
Genes: LDOC1, PARP1

## cardiological
Genes: FLNA, MYBPC3

## arteriolosclerosis
Genes: C3, LPA

## anticonvulsants
Genes: ABCC2, CYP2C19, EPHX1, MTHFR

## alx1
ALX homeobox 1. The specific function of this gene has yet to be determined in humans; however, in rodents, it is necessary for survival of the forebrain mesenchyme and may also be involved in development of the cervix. Mutations in the mouse gene lead to neural tube defects such as acrania and meroanencephaly. [provided by RefSeq, Jul 2008] (NCBI Entrez Gene Database, 8092)
Genes: ALX1, H4C6, HOXA9, NPBWR1, PCDHGB6, SNAI1

## atoh1
atonal homolog 1 (Drosophila). This protein belongs to the basic helix-loop-helix (BHLH) family of transcription factors. It activates E-box dependent transcription along with E47. [provided by RefSeq, Jul 2008] (NCBI Entrez Gene Database, 474)
Genes: ATOH1, HES6

## mesentery
One or more vertebrate membranes that consist of a double fold of the peritoneum and invest the intestines and their appendages and connect them with the dorsal wall of the abdominal cavity. (BRENDA Tissue and Enzyme Source Ontology, BTO_0001380)
Genes: VASH1, VEGFA

## atn
Genes: CTLA4, IL6R, PARP1, TNF

## wort
Genes: ABCB1, BDNF, CYP3A4, PGP, VEGFA

## hpfh
Genes: ARID1B, HBFQTL2, HBG1, KLF1, TSPYL1

## micturition
The regulation of body fluids process in which parasympathetic nerves stimulate the bladder wall muscle to contract and expel urine from the body. (Gene Ontology, GO_0060073)
Genes: PTGER3, TP63

## prodynorphin
Genes: PDYN, PENK

## interdigital
Genes: FHL1, HOXD13

## pri
Genes: ESR1, KHSRP

## jurlmk1
cell line derived from haematopoietic and lymphoid tissue (Cancer Cell Line Encyclopedia)
Genes: YWHAB, YWHAE, YWHAG, YWHAQ, YWHAZ

## hmx3
H6 family homeobox 3.  (NCBI Entrez Gene Database, 340784)
Genes: HMX2, HMX3

## zbtb2
zinc finger and BTB domain containing 2.  (NCBI Entrez Gene Database, 57621)
Genes: TP53, ZBTB2

## foxj3
forkhead box J3.  (NCBI Entrez Gene Database, 22887)
Genes: FOXJ3, MIR517A

## foxf1
Genes: ARPC2, BMI1, FOXF1, NFIC, SHH, TP53

## pakt308
Genes: AKT1, EGFR, MTOR

## marine
Genes: ADIPOQ, DRD2, PPARG, PRKCA

